GO term: cellular response to virus
Species: Rattus norvegicus
Database: Gene Ontology annotations
Description: Any process that results in a change in state or activity of a cell (in terms of movement, secretion, enzyme production, gene expression, etc.) as a result of a stimulus from a virus.
Identifier: GO:0098586
Parent terms: is a response to virus
Aspect: biological process
Evidence codes: IBA biological aspect of ancestor; IEA electronic annotation; IEP expression pattern; IMP mutant phenotype; ISO sequence orthology; ISS sequence or structural similarity

Genes annotated directly (15):
- Lgals8 (galectin 8): involved in, ISS; ISO
- Mapk11 (mitogen-activated protein kinase 11): involved in, IEA
- Ifnb1 (interferon beta 1): involved in, IEP PMID:15661832; IEA; ISO
- Il21 (interleukin 21): involved in, ISS; ISO
- Hsp90aa1 (heat shock protein 90 alpha family class A member 1): involved in, ISS; IEA; ISO
- Ifih1 (interferon induced with helicase C domain 1): involved in, IEA
- Vwce (von Willebrand factor C and EGF domains): involved in, IBA; IEA
- Psmb9 (proteasome 20S subunit beta 9): involved in, IEP PMID:9001385
- Calr (calreticulin): involved in, IEP PMID:31399043
- Il6 (interleukin 6): involved in, ISS; ISO
- Penk (proenkephalin): involved in, IEP PMID:8411369
- Cxcl10 (C-X-C motif chemokine ligand 10): involved in, IEA
- Il10ra (interleukin 10 receptor subunit alpha): involved in, IEP PMID:25780042
- Zc3hav1 (zinc finger CCCH-type containing, antiviral 1): involved in, IMP PMID:20226086
- Tomm70 (translocase of outer mitochondrial membrane 70): involved in, ISS; IEA; ISO

Genes annotated directly: involved in, ISO (21):
Adar, Atf2, Bax, Crebbp, Ddx3x, Eif5a, Fmr1, Gli2, Ikbke, Lgals5, Mir146a, Mir181b1, Mir181b2, Mir499a, Mmp12, Nfkb1, Nlrp3, Pou2f2, Rrp1b, S100a6, Tlr3

Genes annotated directly: involved in, IEA; ISO (11):
- Chuk (component of inhibitor of nuclear factor kappa B kinase complex)
- Gsdme (gasdermin E)
- Trim6 (tripartite motif containing 6)
- Tgfb1 (transforming growth factor, beta 1)
- Pou2af1 (POU class 2 homeobox associating factor 1)
- Tlr7 (toll-like receptor 7)
- Irf5 (interferon regulatory factor 5)
- Riok3 (RIO kinase 3)
- Smad3 (SMAD family member 3)
- Irf3 (interferon regulatory factor 3)
- Zc3h12a (zinc finger CCCH type containing 12A)

Genes annotated directly: acts upstream of or within, ISO (5):
Ext1, Flt3, Ifi44, Ifi44l, Wdfy4
